ISOQUERCETIN
Homo sapiens, DGIdb

Targets (6):
- GAA (alpha glucosidase): DTC
- ALPL (alkaline phosphatase, biomineralization associated): DTC
- ALPI (alkaline phosphatase, intestinal): DTC
- POLB (DNA polymerase beta): DTC
- KDM4E (lysine demethylase 4E): DTC
- EHMT2 (euchromatic histone lysine methyltransferase 2): DTC
